negative regulation of hepatocyte proliferation (GO:2000346)
Homo sapiens, miEAA, GO Annotations indirect mature

microRNAs (58):
- hsa-miR-5011-5p
- hsa-miR-223-3p
- hsa-miR-182-3p
- hsa-miR-203a-3p
- hsa-miR-107
- hsa-miR-548ag
- hsa-miR-24-3p
- hsa-miR-32-5p
- hsa-miR-590-3p
- hsa-miR-384
- hsa-miR-101-3p
- hsa-miR-4252
- hsa-miR-27a-3p
- hsa-miR-510-3p
- hsa-miR-190a-3p
- hsa-miR-570-5p
- hsa-miR-2052
- hsa-miR-4639-5p
- hsa-miR-223-5p
- hsa-miR-4701-5p
- hsa-miR-144-3p
- hsa-miR-4495
- hsa-miR-155-5p
- hsa-miR-664b-3p
- hsa-miR-579-3p
- hsa-miR-155-3p
- hsa-miR-3913-5p
- hsa-miR-548ba
- hsa-miR-656-3p
- hsa-miR-363-3p
- hsa-miR-770-5p
- hsa-miR-367-3p
- hsa-miR-16-5p
- hsa-miR-3122
- hsa-miR-296-3p
- hsa-miR-1302
- hsa-miR-3192-5p
- hsa-miR-182-5p
- hsa-miR-4298
- hsa-miR-4425
- hsa-miR-3529-3p
- hsa-miR-379-3p
- hsa-miR-25-3p
- hsa-miR-411-3p
- hsa-miR-92a-3p
- hsa-miR-5694
- hsa-miR-380-3p
- hsa-miR-1303
- hsa-miR-92a-1-5p
- hsa-miR-128-3p
- hsa-miR-548ai
- hsa-miR-4698
- hsa-miR-503-5p
- hsa-miR-588
- hsa-miR-4328
- hsa-miR-197-3p
- hsa-miR-103a-3p
- hsa-miR-6823-5p
